# Per3 (period circadian clock 3)

Organism: Mus musculus
Source: RegNetwork

Targets (16):
Bmal1, Btrc, Clock, Cry1, Cry2, Csnk1d, Csnk1e, Cul1, Fbxw11, Npas2, Nr1d2, Per1, Per2, Rbx1, Rbx1-ps, Skp1
